# Idiopathic Basal Ganglia Calcification 8

Organism: Homo sapiens
Source: Rat Genome Database disease ontology annotations
Evidence codes: IAGP association of genotype and phenotype

Genes annotated directly (1):
- JAM2 (junctional adhesion molecule 2): IAGP from ClinVar; IAGP from OMIM; IAGP from ClinVar PMID:25741868

Identifier: DOID:9007160
Synonyms: BASAL GANGLIA CALCIFICATION, IDIOPATHIC, 8, AUTOSOMAL RECESSIVE; IBGC8; JAM2-RELATED CONDITION
Parent terms: is a basal ganglia calcification
